BEND4 (Homo sapiens): relations recorded in MSigDB transcription factor motif sets

BEND4 has its expression controlled by ALX1; ARNT; ATP12A; CEBPA; ETS2; GATA4; HOXA9; MAX; MAZ; MECOM; MEIS1; MYB; MYC; MYCN; NFE2L1; NR3C1; PAX2; PAX4; PAX6; PAX8; PBX1; PDX1; POU1F1; POU2F1; REPIN1.
BEND4 has its expression controlled by RORA; STAT5B; TRAF4.